Organism: Homo sapiens
Source: Enrichr library Rummagene kinases
Set type: gene sets mined from supplementary tables of open-access papers
Resource: https://rummagene.com/

Genes (38):
- CXCL17 (C-X-C motif chemokine ligand 17)
- PRKCZ (protein kinase C zeta)
- PRKX (protein kinase cAMP-dependent X-linked catalytic subunit)
- PRKY (protein kinase Y-linked (pseudogene))
- PTK2 (protein tyrosine kinase 2)
- PTK2B (protein tyrosine kinase 2 beta)
- PXN (paxillin)
- RAC1 (Rac family small GTPase 1)
- RAC2 (Rac family small GTPase 2)
- RAF1 (Raf-1 proto-oncogene, serine/threonine kinase)
- RAP1A (RAP1A, member of RAS oncogene family)
- RAP1B (RAP1B, member of RAS oncogene family)
- RAP1BL (RAP1B like (pseudogene))
- RASGRP2 (RAS guanyl releasing protein 2)
- RELA (RELA proto-oncogene, NF-kB subunit)
- RHOA (ras homolog family member A)
- ROCK1 (Rho associated coiled-coil containing protein kinase 1)
- ROCK2 (Rho associated coiled-coil containing protein kinase 2)
- SHC1 (SHC adaptor protein 1)
- SHC2 (SHC adaptor protein 2)
- SHC3 (SHC adaptor protein 3)
- SHC4 (SHC adaptor protein 4)
- SOS1 (SOS Ras/Rac guanine nucleotide exchange factor 1)
- SOS2 (SOS Ras/Rho guanine nucleotide exchange factor 2)
- STAT1 (signal transducer and activator of transcription 1)
- STAT2 (signal transducer and activator of transcription 2)
- STAT3 (signal transducer and activator of transcription 3)
- STAT5B (signal transducer and activator of transcription 5B)
- TIAM1 (TIAM Rac1 associated GEF 1)
- TIAM2 (TIAM Rac1 associated GEF 2)
- VAV1 (vav guanine nucleotide exchange factor 1)
- VAV2 (vav guanine nucleotide exchange factor 2)
- VAV3 (vav guanine nucleotide exchange factor 3)
- WAS (WASP actin nucleation promoting factor)
- WASL (WASP like actin nucleation promoting factor)
- XCL1 (X-C motif chemokine ligand 1)
- XCL2 (X-C motif chemokine ligand 2)
- XCR1 (X-C motif chemokine receptor 1)

Gene set: PMC9470854-DataSheet1.docx-0-PRKCD PRKCD
Study: PMC9470854
